Organism: Homo sapiens
Source: Enrichr library PheWeb 2019
Set type: genes mapped to variants associated with a trait
Resource: http://pheweb.sph.umich.edu/

Genes (26):
ARMC1, C1QL1, CFAP97D1, CLASRP, CSF3R, DNAH14, DUSP3, GINS3, HS3ST5, IGLV3-32, LBX1, LINC02871, LRFN5, MPP2, PLXDC2, POU5F1, PRDM1, PRR20A, RALGPS2, RLN1, SAMD5, SAP130, SNX16, SOST, ST6GAL2,
TGFA

Gene list: Gastrointestinal hemorrhage
